InterPro Predicted Protein Domain Annotations
Organism: Homo sapiens
Source: Harmonizome
Protein domains predicted for gene products based on sequence similarity to known domain signatures

## Transcription cofactor vestigial-like protein 4
Genes: VGLL4

## Small integral membrane protein 15
Genes: SMIM15

## snRNA-activating protein complex subunit 5
Genes: SNAPC5

## Domain of unknown function DUF4196
Genes: CCDC82

## Glycoside hydrolase 38/57, N-terminal domain
Genes: MAN2A1, MAN2A2, MAN2B1, MAN2B2, MAN2C1

## ATPase, F0 complex, subunit E, mitochondrial
Genes: ATP5ME

## Eukaryotic translation initiation factor 3 subunit J
Genes: EIF3J

## Protein prenyltransferase, alpha subunit
Genes: FNTA, PTAR1, RABGGTA

## Transcriptional enhancer factor, metazoa
Genes: TEAD1, TEAD2, TEAD3, TEAD4

## Galanin receptor family
Genes: GALR1, GALR2, GALR3

## Transcription factor Otx, C-terminal
Genes: CRX, OTX1, OTX2

## Cytochrome b/b6, N-terminal
Genes: MT-CYB

## Sodium leak channel non-selective protein
Genes: NALCN

## EF hand associated, type-1
Genes: RHOT1, RHOT2

## Outer dense fibre protein 2-related
Genes: ODF2, ODF2L

## A-kinase anchoring protein 95 (AKAP95)
Genes: AKAP8, AKAP8L, ZNF326

## Glycosyl hydrolases family 2, sugar binding domain
Genes: GUSB, MANBA

## MHC class II-associated invariant chain, trimerisation
Genes: CD74

## BH3-interacting domain death agonist
Genes: BID

## Glutathione S-transferase, Mu class
Genes: GSTM1, GSTM2, GSTM3, GSTM4, GSTM5

## Hermansky-Pudlak syndrome 3, central region
Genes: HPS3

## Clathrin, heavy chain
Genes: CLTC, CLTCL1

## Vascular endothelial growth factor receptor 2 (VEGFR2)
Genes: KDR

## Inositol-tetrakisphosphate 1-kinase
Genes: ITPK1

## Calcitonin, conserved site
Genes: CALCA, CALCB, IAPP

## Placenta-specific protein 9
Genes: PLAC9

## Pancreatic hormone-like
Genes: NPY, PPY, PYY

## Lecithin:cholesterol/phospholipid:diacylglycerol acyltransferase
Genes: LCAT, PLA2G15

## Ripply family
Genes: RIPPLY1, RIPPLY2, RIPPLY3

## Mesoderm development candidate 2
Genes: MESD

